# PMC9538974-JCB 202111137 TableS3.xlsx-AD16 EX527 Up Genes GO BP-Unnamed 24

Organism: Homo sapiens
Source: Enrichr library Rummagene signatures
Set type: gene sets mined from supplementary tables of open-access papers
Resource: https://rummagene.com/

Labelled up (13):
ACVR1, FLNA, GSK3B, IRS2, ITGA3, NEO1, NTRK2, PDGFRB, PKD2, PTPRK, SDCBP, TGFBR1, TRIB3

Study: PMC9538974
